# STT3B

Organism: Homo sapiens
Source: miEAA, NPInter precursor

microRNAs (4):
hsa-mir-194-2, hsa-mir-448, hsa-mir-411, hsa-mir-206
